ribosome disassembly
Schizosaccharomyces pombe, Gene Ontology annotations

The disaggregation of a ribosome into its constituent components; includes the dissociation of ribosomal subunits.

Identifier: GO:0032790
Parent terms: is a organelle disassembly
Child terms with annotated genes: rescue of stalled cytosolic ribosome (14)
Aspect: biological process
Evidence codes: IBA biological aspect of ancestor; IEA electronic annotation; ISS sequence or structural similarity; NAS non-traceable author statement

Genes annotated directly (4):
- dom34 (translation release factor eRF1 family protein): involved in, NAS PMID:20890290
- hbs1 (translation release factor complex GTPase subunit): involved in, NAS PMID:20890290
- mef2 (mitochondrial translation elongation factor G): involved in, IEA; IBA
- rrf1 (translation termination factor Rrf1): involved in, IBA; ISS PMID:18782833

Complexes and other annotated entities (1):
- DOM34-HBS1 ribosome dissociation complex: involved in, NAS PMID:20890290

Further genes annotated to more specific terms (12):
cpc2 hel2 pth2 rkr1 rqc1 rqc2 rqt2 rqt3 rqt4 SPOM_SPAC2F3.16 SPOM_SPBC15D4.13C SPOM_SPBC18H10.09
